# PMC5057284 F3

Organism: Homo sapiens
Source: Enrichr library PFOCR Pathways 2023
Set type: genes read from a pathway figure of a published paper
Resource: https://pfocr.wikipathways.org/

Genes (11):
ATF4, ATF6, ATM, CLOCK, CRY1, NAMPT, PER1, PER2, ULK1, XBP1, XPA

Study: PMC5057284
